Transcription factor: RAD21 (RAD21 cohesin complex component) (part 1 of 5)
Species: Homo sapiens
Database: TFLink, small- and large-scale evidence

Targets (17245):
ADARB2, CHLSN, FKSG49, FAM131B, PRR29, ASRGL1, CLN6, GSTK1, NFKBIZ, PRP4K, NAPB, LCE2A, CYP2A6, RPL26, ENPP1, PDPN, OCSTAMP, UBXN10, KIAA1191, EIF3J, CRYGD, EMC4, TSR2, TRIP6, MT-ND4,
WDR13, RBM17, GALR1, TRIAP1, THBS2, PRSS12, TBC1D24, FCER1A, BOLL, CBFB, ATP13A3, ATXN1L, RTF1, STIM1, TTC3, CNRIP1, ASB17, APBB3, TMEM184A, LGALS9, NTF4, SCGB2A2, SHPRH, TPRG1, LAMB1,
ATP12A, ZNF574, ORAI2, ATG10, SPC25, SAGE1, ITGA7, CACNA1S, ZDHHC1, MEMO1, THTPA, BTF3, NMBR, TSEN2, EIF4EBP2, PCDHA6, FHAD1, LSAMP, PPFIA2, SDR16C5, ETS1, LINC02898, ZNF654, CCDC197, COX20,
OR12D3, MRPL47, ASPNAT, REV3L, PSMD14, ZNF792, GIMAP2, TARM1, MPZ, SLC41A3, ZNF454, RABEP2, PLPPR5, ELAVL2, CFAP61, POGLUT1, ARHGAP30, GABRA6, ISL2, SLC5A5, KCNC2, ARF1, VPS33B, H2AC25, DCST2,
PSMC1, CASP8, BTN3A2, ARFIP2, NDUFA6, KLHDC3, FIBCD1, TOMM34, SLC68A1, LCE3A, MLXIP, MUC16, PHF11, EPHX1, GNA13, LPCAT4, CIBAR2, LAMTOR2, PPP1R16B, RPL31, PTPRT, TPH2, BHLHA9, MYH7B, CDKN1B,
CARNMT1, SPCS2, CPE, MTFR1, MZT2B, MR1, SRSF4, CNTNAP1, NPHS2, YY1, SEPSECS, ORC3, CA12, TPP2, PRMT8, SCG3, FKTN, ROGDI, FFAR3, INMT, SLC16A10, POLDIP2, PTGDR2, PTPN21, FUT8,
P3R3URF-PIK3R3, LGALS7, AGGF1, ZNF30, SFTA2, PPP2R5B, GANC, DOLK, E2F2, TRBV13, CYP20A1, SYCE2, PRELP, TTC12, TNFAIP1, NECAP2, FARS2, GTPBP4, ING4, GLB1L, SAXO5, TMEM216, UBE2Q2, CIMIP2B, TYSND1,
ZNF280C, ZYG11B, TMEM132D, ABRACL, FAM229B, LGALSL, DSEL, SORCS2, PLA2G7, FEM1A, MOCS3, RAD50, SUPT4H1, KLHL40, PEX5L, RNF139, HSD17B7, KIFBP, FBN2, ABCA13, DCP1B, KRTAP5-7, SNX1, CWC15, ERAP2,
USP54, MAK16, KCNMB3, CD3E, RBL1, PDGFRL, ZFYVE16, SEMA4B, ZNF845, TINAGL1, HMGCS2, PRTG, RASL10A, CERS3, PLAC1, VAT1, XPO4, WDPCP, PGAP1, LRRC40, SCML4, SLC25A20, SLC35D4, SLURP2, DDX50,
DNAJC8, ZFAND1, GNG11, SLC35F3, ZNF750, ZFY, CLEC1A, BACH2, MDH1, VWCE, LCE4A, CCDC127, LURAP1, STX1B, ZNF624, CNTNAP3B, IFNAR1, RBM12, ARID3A, LRRC17, MIF4GD, WRN, CD200, MAGI3, DYNC1LI2,
CELA2A, FBXO15, SSC5D, PPEF1, BRINP1, TMEM168, SPRR2F, AKAP8L, ZBTB39, PDPK1, MMP19, BLTP2, UBXN4, FAM199X, RNF183, NUAK2, ATAD2, PGPEP1, PPP2R5C, CABLES1, PLCD4, ZBTB12, S100A11, ANAPC4, PRR4,
TMED10, ZNF395, CD68, ZDHHC17, SPTBN4, SH3PXD2B, PLA2G2E, MRTO4, WDR48, PCDHA12, ADI1, ZNF239, KCNJ5, GPR156, SIGLECL1, TDG, MAP3K8, SF3B4, ATL2, DLGAP2, H2AC14, LRRCC1, BET1, CDC16, NDFIP2,
ARHGAP1, TEFM, PMS1, CRIP3, GAB3, PTCD2, NFKBIE, RAB26, NIPAL3, STK11, SLITRK2, GPR50, SMIM7, HOXC9, SLC26A10P, ARC, ARMC9, LRRN4, SMARCAL1, IMPDH2, BTBD9, SDSL, CDC42, KBTBD8, CPAMD8,
CLTB, SIRT6, SLC7A10, NR4A1, ATF5, DDB2, TSHZ2, E2F4, FKSG59, FNBP1L, ALKBH2, AK1, COX15, KCNH7, NECAB3, DNLZ, BMX, OAF, SLFNL1, ZMYND8, ZNF100, POU2AF3, SOX18, ZNF740, SPOCD1,
JOSD2, EIF4EBP1, ALDH16A1, MRPS10, HLX, ZMYM1, NDUFV2, PDE12, PSMB10, ZNF738, MFN1, FAM228A, RNASEK, ALLC, CD3G, ARAP1, PIGO, PCDHB5, NT5C1B, KMT2D, TRIM23, LMTK3, DIPK2B, HES2, MTRFR,
GPR174, ELK3, RPL37A, UPP2, LEPROT, SLFN5, AQP11, SMOC1, TSNAXIP1, KLHL9, TRIM16L, QRSL1, ZNF219, CDNF, PCMTD1, MYO15A, GFER, ABHD11, TMEM191C, GADL1, PKIA, INTU, MORN4, ZMYND15, SLC17A1,
CLCN6, NUS1, LAMTOR5, RELT, RNF8, MTMR12, RASIP1, TRNP1, MECR, TMEM263, ARRDC5, SPTA1, FOXD1, MAPK10, DUT, SRRD, AS3MT, ACTBL2, ZWINT, CRLF3, TRAV3, EDA, GPR21, CEBPZ, RPL23,
SEPTIN3, DDX25, ZNF514, CD7, PPP2R3A, YIPF1, UBXN1, IQUB, SEMA3F, YBEY, WBP4, PLXNB2, TMEM129, LGALS12, ZNF212, FNDC7, KIFC2, MGRN1, UBE4B, PBRM1, MTG1, ZNF394, EGLN2, MRPL10, ATG16L2,
CRADD, RTBDN, SURF4, TMEM190, PRAMEF19, LRRC15, SPATA16, IGHV1-69-2, POP4, P3H2, RBM10, SLC25A4, TBXA2R, MAP7D1, LIN52, HSPA12A, PXK, RGL3, FLYWCH1, SRRM2, INAFM1, ELOVL2, LHX6, SPNS3, TSPYL2,
NRGN, AIRIM, GDF5-AS1, EVI2B, GPIHBP1, FAM220A, CCDC51, WDR89, CPA6, SAMD8, WT1, SEMA4D, SKOR1, MYRFL, SIX4, GLIPR1L2, HS6ST3, ZNFX1, CD84, TLE6, DHX16, HEATR1, TRAV30, CEP85L, ALDH1L1,
UPK2, DR1, LYZL1, CUL9, ADCY4, STARD13, NUMBL, TVP23B, PCDHB15, ZNF682, PFKFB1, ATAD3A, OR56A5, NME5, C1RL, ZNF428, NXPH1, TMEM74B, TNXB, RBFOX1, MC1R, EPN1, TRAJ2, SCNN1A, SGPP1,
SRCIN1, PSMD1, CCDC15, CLEC7A, MAU2, FMO4, CDCA4, PSMC5, MMD2, ZGLP1, ORAI3, NUP98, ERRFI1, PTER, HMGB1, DCAF17, NACC2, CELSR3, DAAM2, TEX261, TEX44, PNMA3, ZNF222, DDX60L, PTPRJ,
OR8D1, FAM53C, SLFN12, ZNF354A, CCDC181, CYP27A1, ZSCAN23, INPP5E, ETNK1, KSR1, FRAT1, ZNF519, SNRNP70, OBSCN, PTH1R, ADAMTS2, GRIK1, GLO1, KAT2A, COL8A2, ATXN7L3, TEX264, PRRT1, UMAD1, DOCK11,
FAM24B, SURF1, KCTD12, NUDT11, TIMM9, UBE2J1, LAYN, ERFL, MPP1, SPECC1L, IGKV1OR2-108, GFPT1, FSD1, TEX28, GBP2, TRAV8-2, GOPC, ATP5MGL, HDHD3, BTBD7, TTC14, PTMA, BNIP3, C1orf105, CALHM5,
SMC6, IPO11, TRAPPC6B, B3GALT6, DCAF12L2, GRHL2, C6, TBCC, KLK7, PTTG1, ABCG8, GCNT1, CFAP97, FZD1, TAX1BP3, NOL4L, TRGJP1, SLC22A6, PANX3, CDH7, ITGA2, MBIP, ING5, GLIPR1L1, ANKRD13A,
SUGP1, NUMA1, WDR26, APOL1, RETN, APOL6, NUTF2, DSCR8, CTTNBP2NL, ALX4, RMP64, SELENBP1, HSP90B1, PLA2G4A, MRPS35, RGL4, ACTL8, TMEM35B, CYB5R1, ZNG1A, SH2B3, NUCB1, MFHAS1, TMEM71, ENTPD2,
TSPAN13, WDR44, TMEM170B, MYH10, TLR10, TGM2, TXNDC16, RNF41, ZMAT3, HAUS8, TLN2, ZNF107, TRMT10B, SLC35B2, MAP3K3, ENAH, TRAV13-2, ZBTB40, PIGN, UBAP1L, PPP1R12B, FCAMR, GAREM1, FAM90A1, AP5M1,
ASB10, PDIA3, DRC10, RELL2, SLC19A1, KLHL38, YRDC, PFDN4, EML4, KLHDC8A, MED12, STPG2, HIVEP1, IL19, DSCAML1, DOCK1, ANTXR1, MSMP, RBM18, SEPHS2, SF3B6, TTLL6, GPR18, FYTTD1, SLC25A37,
PHYHD1, SPIN2B, C1orf162, ESPN, LYRM4, AKNA, ZNF621, ZNF28, SPPL2A, STBD1, FUT3, PRPS1, ERGIC3, AFM, RBM42, MTDH, COPB2, BCL2, TEAD1, BSCL2, FOCAD, RCAN1, ZNF496, ITGB8, GLMN,
TERF1, RIPOR2, ZNF576, SEC61G, TTC24, ZNF830, ARMCX3, SEL1L3, SAYSD1, LMTK2, INHBC, SMCR8, POLE4, INTS13, OR8S1, EXTL3, THOC3, ZBTB2, LSM1, CFAP157, CDC42BPA, TENT2, SMPX, ZDHHC14, WDCP,
PLAC8, EVX1, CAMTA1, IPO9, SLC25A29, CFAP126, LYPLA2, KRTAP1-1, DNAJC27, ZXDC, PCDHB4, RBBP9, GATAD2A, ARMC2, HAO2, SHBG, CIRSR, CABP2, RNASE8, TBR1, ZMAT1, SERPINB9, SSNA1, ETV4, RBM7,
IGLV3-9, NPBWR2, BKGD, NUPR1, LSG1, TMEM217, RXFP3, UGGT1, IKZF2, OMG, NOM1, SCN4B, IL1B, CCNG1, HS3ST3A1, SOS1, ZNF664, UROS, SCAI, KCNK7, KNSTRN, TMEM126B, ETHE1, POMT1, AHI1,
INHBA, HAND2, NUP58, KIF3A, ZBTB9, TMC3, ADAMTS6, CASKIN1, PSAP, SEL1L, TBC1D31, HAPLN4, TBCEL, CNTNAP2, DRC8, STING1, TRIM34, NIT2, PRCP, IPPK, TMUB2, AMOTL2, UBR3, SERPINA3, CUEDC1,
SCN11A, COL5A2, TM4SF19, RAB5A, GPLD1, DMAC2, TJP1, SNURF, GNG7, RGP1, DEPDC1, VSIG10, RNF170, PPP6R1, TRAF2, ADH1C, MIS12, CXADR, ZNF14, MPI, CHMP6, SERPINA11, TMEM260, RHOB, STAG1,
KIAA0040, GRHL3, CMTM7, MAPK13, GSK3B, GAS2L1, CPNE8, FGF14, MPC2, TYK2, CCL4, DDX31, CTDSPL, AMACR, NDUFAF8, UQCRQ, RWDD3, SCYL1, CLDN23, PLA1A, OAT, COMMD4, NPLOC4, NUP160, SSTR3,
MKLN1, ERP44, SEH1L, PGAP4, ZNF117, SATB1, TRANK1, MYCN, PIPOX, ABHD12, MAML3, RPS5, CARMIL1, PDZK1IP1, BSN, CBX5, DEFB133, DHTKD1, PRDM15, ZNF185, TCAP, PSKH1, ARL6IP4, DLGAP5, RPTOR,
CALU, MYZAP, ZNF669, RNASE3, TMEM8B, TDRD1, ABHD12B, NFATC3, SVIL, CRBN, SYNRG, NARF, ADAM11, KDR, NBDY, PCYOX1, CDK2AP2, GAREM2, RPF2, BCAN, TNFRSF21, UROD, PRSS33, LTB4R, DAB2IP,
GNG14, ITLN1, PDE7B, WDR43, SLC30A8, FUT4, MTX3, IL1RAPL1, GALE, NYAP2, TAF7, IL1RAPL2, GC, SGSM1, WNT6, DDX41, KRT82, CPM, DCUN1D3, CLPTM1, OR51S1, DEFB114, HPN, DTNB, UQCC6,
FAM53B, ARL16, CFAP92, ANGPTL2, EXOSC1, CFAP69, PCDHA8, NUFIP2, ACSS2, TSTD1, NDE1, UBE2I, CHPF2, OVCH1, TMA16, CENPA, MTERF4, GABARAPL1, ERGIC1, BDP1, PGM5, NHERF2, STC1, P2RX7, SH3GL3,
CDC20B, PRKRIP1, ATP5F1C, DIPK1B, UPK3A, KCNE3, JADE3, TMEM254, FBXO33, NRBP2, EMC7, HTRA1, ABCG2, ECEL1, ALG5, MT1X, SLC10A4, VRK3, CIDEB, CCL23, CDK7, TRIM17, CRK, DUSP8, LILRA6,
MORC4, FBF1, HIGD2B, ATMIN, SLC47A2, CAPZA2, SEC24C, GK2, SMUG1, SELENOS, MYPOP, ST8SIA6, ARHGAP32, KLHDC9, ZNF366, CHD1, SAP25, VMA22, ARHGEF25, COPS3, GPAT4, GDPD3, NELFB, CNOT2, GAR1,
KCNJ13, EML5, ZFP91-CNTF, TXLNG, CFAP298-TCP10L, SMIM15, SFXN3, SLBP, DGKD, PTTG1IP, EXOC7, KRT17, ELL2, TIMM13, SYNJ2, RPH3AL, HIF1AN, SLC46A3, TRIM56, GPATCH11, GAL3ST2, AP1M1, ARL15, CPZ, CTU1,
CDH3, UHRF1, RSPRY1, CDR2L, PGS1, SMAD3, GGNBP2, ADGB, NEK1, MTX2, SENP8, PXDNL, HP, CTSZ, ALYREF, NOL11, ZNF674, RGL1, BRD8, THOP1, THUMPD3, FOXH1, NAGA, ZCCHC17, MLNR,
PIM2, DIRAS3, CLVS1, TIMP2, PRPF38B, UGT1A7, MUSK, NUP43, PPP6R2, CIART, NCDN, ZNF18, TTC7B, ABCC10, HDAC11, DYNLT4, TMEM107, KSR2, TBK1, EFNA5, NENF, MUC2, PEX12, C1GALT1, OSBPL3,
DUSP19, ERG, PRDX1, CXCL10, MCEE, TRAV41, TULP2, SLC12A4, CDKAL1, KAT14, ARRDC1, MS4A4A, ADAMTSL2, SPRED1, TLK1, CCL24, HTR1A, DYNLRB2, SLC30A10, NUDT5, NPL, MAPRE1, ARHGAP12, HP1BP3, MAGT1,
ZDHHC13, TRPC1, PFKL, MRPL23, NCKIPSD, KIAA0319, THSD7B, KRT15, IGLV3-12, F5, SESTD1, TMEM265, DNAJC25, DMBX1, TRAV39, ERAP1, CCDC82, DZIP1L, NSD3, B3GALNT2, CLEC5A, HOXD3, LRPPRC, FCRL6, WIPF2,
AGT, SLC12A3, TEX55, DCXR, ZNF626, ADGRL4, GLS, SNAP29, NEBL, EPOR, RPS12, CHORDC1, RRAGC, SMPD1, DGKZ, POLR2J3, IRGQ, CPSF1, RAB11FIP2, LBH, HIPK3, MYOCOS, ENPP2, DST, MUC4,
DYNLT3, SFTPA1, RBM25, MYOZ3, SLC13A5, TTLL1, TP53I11, OTUD3, TSPAN1, ARSA, UBE4A, NEUROD1, FUT1, CACNA1A, FGF21, TRGV10, PNCK, DHX57, ADSS2, SMIM3, TRPC7, MRPL13, LDB1, MPP3, LRRC34,
TRAV20, SPMIP3, EFL1, PAF1, MMS19, CDC42EP4, SLC25A35, NLRP7, OR51E1, MMP28, NATD1, IFITM10, XPR1, KL, KCNH4, SQLE, GZMB, STARD3NL, GOLT1A, HES1, INMT-MINDY4, GTSE1, PDE4C, LSS, PRPF6,
L3MBTL2, KRT37, ZNF564, FGF3, SMIM43, NKD2, LCE1B, PLXNB1, UTS2, GLT8D2, PTX3, AKIRIN1, TAF5, ADPRM, EP400, NAA16, GRN, GPR65, ANGPTL4, ATP2A2, CIB4, VASH2, SPATA31A6, SON, TSPAN8,
PCP4, KRTAP9-8, LMNTD2, CASTOR2, ZNF32, PAX2, SH2D5, STIMATE-MUSTN1, IKZF5, TNIP3, JAGN1, COMMD3-BMI1, PRRG2, ZBTB14, CYP7B1, PRF1, KCNK10, AR, KNOP1, CYFIP2, PAQR6, PIWIL1, QRICH1, C8orf44, SPAG7,
HSPE1, CCDC81, CYRIA, TTF2, SLC22A14, DYNC1I2, HECA, UQCC2, IKZF3, KLF7, SLC60A2, CXorf66, OGDH, RRAS2, PTDSS2, PSTPIP2, FZD4, WDFY3, SPON2, DNAJC5G, MFSD8, IGF1R, STK38, SBNO2, INSYN1,
CMAS, FLACC1, ALKBH1, VMO1, JKAMP, PALS1, ZNF66, NT5DC4, SPTBN1, CNTRL, RPS6KA5, CUX1, TSG101, GPER1, MICALL1, PRDM2, LCMT2, KIF20A, NUCKS1, MPEG1, ATP1B2, RHAG, UCP1, BANF2, FBXL18,
POLD3, PDAP1, FHDC1, SLC20A2, FOXO1, OR5A1, TRBJ2-7, PSMB8, GYG2, RIN3, EDDM13, ANKRD12, KRTCAP3, ABCD4, TEP1, IL24, ATG13, EIF2B5, CBFA2T3, MAN1C1, GABRA2, C6orf120, N4BP2, PDE3A, ITGBL1,
TUBB3, VEGFB, RNF224, NSRP1, TMC6, DPYSL2, MFNG, MTCP1, WNT2, SMARCE1, PRKAA1, LIPG, ULK4, APH1A, C2CD4B, FBXL2, ANKFN1, RAD52, GADD45B, HBE1, COL14A1, LRCH1, C7orf25, TMPRSS12, FERD3L,
NBPF12, SUCO, SOX6, TGFBR3L, RAB39B, OMD, FOXG1, DCPS, C1orf167, MARCHF6, SHISAL1, CIAO2B, BCAS1, MBD3L1, IGKV3OR2-268, CRCP, PURA, ARF6, NEURL1B, CLDN6, SRSF1, TMBIM6, DTNBP1, ZNF267, NSUN4,
SULT1A1, PAN3, ACOT6, ACTN1, YOD1, ZNF324, RPL12, H2AC4, TRAV12-1, ZNF12, MYH1, AREG, LIMS2, FOXN2, TRPV2, GTF2IRD1, ITPRID2, IGHV1OR15-9, NAV1, GFRA1, ACSM2A, POLE3, ARHGAP31, SMG9, TRAPPC8,
TCAF2C, METTL2B, CCDC191, ARHGEF16, SLC66A3, C1orf56, OCIAD1, FAM180B, RNF222, ZNF544, SAA4, KPNA7, CSF1, CRTAP, C3orf38, RRS1, LAIR1, SUCNR1, TCF7L1, P4HA2, COPS7B, HCRTR2, GREB1, PCDH19, ITGAM,
PPP1R3A, ZNF506, TRAV29DV5, CLIP3, CNTN1, USP13, STON2, ZNF532, CARM1, TMEM176B, MB, TRMT61A, PYGO2, NRAS, NMRK1, TRIO, YBX3, KCNJ6, KCTD20, SNTG2, N4BP2L2, CBFA2T2, REEP6, MIER2, TMEM259,
SART3, CHD1L, ADGRB1, PGAP3, GAN, PPEF2, CASP1, HELLS, IMMP2L, GJA8, SNU13, RO60, ARSI, GZF1, GMPS, KCNMA1, TNK2, UBE2V1, IL34, MEIS3, POU2F1, CENPW, MEA1, CIMIP6, FBLN1,
HRH1, ATP2A3, GLI2, UBTD2, SLC25A51, LRRC38, KLK12, TCF25, NEU2, PCDHGA7, CTBS, PADI4, RAB2B, GPR160, MAPKAPK5, LARGE2, ZNF679, PRORP, ADGRL1, DKKL1, ITFG2, PINLYP, PRR5, SNAI3, SYT13,
RSPH14, PRDX4, ZNF160, FRMD4A, TMEM82, RWDD2B, DHDH, CYB5R5, STX19, CSGALNACT2, UGT2B11, SF3B1, TOR1AIP2, FGF12, SNTA1, ROM1, RRAGD, NPEPL1, KY, DYNLRB1, SRPK3, RIMOC1, DLX5, MVK, CPT2,
ALPK2, ZNF791, DEFB124, CPB1, LAT, LOC102724159, KDM5C, ARK2N, GEM, GABPA, ZNF582, BBS9, U2AF2, TMX2, TMEM200A, MYO1E, ABHD14A, MLEC, ZNF831, PIAS3, KRTAP10-6, ISY1, OSBP2, BCL11A, ITGB3BP,
MTR, MLLT6, TRAV8-6, KCNH8, DKK1, HSPA2, MACC1, RASAL2, ABRAXAS2, FBXL20, PRR7, PLSCR2, FAM81A, PLCZ1, UTP15, THRB, AGTRAP, DHX32, IGHV1-3, TXNDC17, NEK2, SPAG5, CTNNAL1, CDKL5, PSD4,
CCL7, PLCB1, GPR158, PRKCD, LDHD, RFX3, KCNMB2, BIRC5, C13orf42, ADGRF4, ANO6, HNRNPU, KCTD15, TM2D1, TRAPPC2B, NLRP1, CPSF6, IL1RN, NOLC1, FAHD2A, CLASRP, COMMD10, CYTIP, IL20RA, PYGL,
SNF8, SH2B2, STMN4, LYZ, KLHDC8B, UBTD1, FPGT, MBNL3, SPACA6, INPP4A, LRCH4, MANEAL, OR51H1, NCR1, NTRK3, FAM180A, LVRN, KCNQ5, NPIPB11, LRRC3C, PA2G4, TAOK2, TCL1B, SEC14L5, TRIP13,
EDF1, RAB3A, TOP3B, TNFRSF14, GGA3, PCSK9, JAKMIP3, RAPGEF2, RAB40A, MERTK, NEK4, ZNF250, RECQL, ACOT8, RAB3GAP1, NRK, THAP6, ELK1, ZFP36L1, RALGAPA2, ENTPD7, MROH2B, SLC45A2, CACNA1B, CAPN11,
SLC66A1, RASL12, SDCBP2, ZNF2, OGT, EFHC1, CMBL, RAB21, NFXL1, GLP2R, ZNF500, CD83, SESN2, MYLK3, ZNF770, RPL29, HSDL2, RGS17, KCNG4, PPP2R1B, SLC35F6, COPZ1, GRIA4, PTPN4, DNAH12,
IQGAP2, PADI2, CDC14A, ABCA8, LCA5L, MAPK3, SMAP2, TTLL2, SLC25A23, MTMR14, SLC35E2A, CHODL, PANO1, GFY, SKAP1, RHOT1, FHOD1, PEX19, PRSS56, ZPBP, COG4, DDX51, TRIP11, SLC5A10, RPL11,
ANKRD20A4P, WNK4, PTBP3, IPO7, GBE1, CNDP2, DUOXA1, SPTB, MIDN, SLC31A2, TXLNA, GOLGA6L2, MED13, RIT1, EHHADH, PROSER2, INCA1, COX6C, IRS4, PCNX4, SLC6A17, SPMIP6, CYP26B1, ANOS1, REG4,
NICN1, CD82, S100A2, BSPRY, YIPF5, HOXD11, TINAG, C1orf35, HAUS5, DIO3, NBPF19, TECPR2, S100PBP, SKOR2, GCKR, TGM5, GTF2F1, NDUFS4, TMEM225B, NFIC, CSF2, ZNF577, EPG5, RPS8, UBXN11,
SRF, ZNF512, ADAM30, AADAT, PTP4A2, SBDS, DSCC1, FBXO17, CUL4A, PAGE3, KDM2B, UBE3A, NT5C3B, PDXP, TMTC2, TRBV7-3, HLA-DRA, RSPH1, VPS39, NR4A2, MME, ACAP3, CDK3, TRAJ6, SLC1A3,
C1D, MET, SIGLEC10, APOE, NBPF9, GLRX3, GARIN2, HSPB7, JSRP1, MBTPS2, TLX1, PARP2, ATPAF1, WDR86, PROK2, ZNF469, RDM1, RAB18, GARIN5A, ASPRV1, SCFD1, HMSD, POLR2G, LIMA1, TRAV26-2,
ZNF710, ENTPD6, PIEZO1, ZNF175, TPRG1L, MPC1, LANCL3, CASP9, HYLS1, SNTB1, SIGLEC6, BHLHE41, CDYL2, NCK1, PDXDC1, FUBP3, LCN10, C6orf118, ANO8, PCDHGA6, ASB12, MACROH2A2, RPRM, B3GALT5, SULT1A2,
ASXL1, SLC26A1, ELF5, GPR137B, HNRNPLL, KLHL28, NOXA1, GRID1, ATP5F1A, TUBB1, PDCD6IP, CDH12, CD34, H2AC12, PTF1A, EIF3E, RPL17-C18orf32, GATA6, AP1AR, UBAC2, CYB5D2, RNASE2, MZF1, SPRYD7, SMG5,
XAGE5, ARPP21, TAB2, TMEM222, HDAC7, SCN5A, MKRN2, RFTN1, STX4, BIRC6, MT-CO2, CD160, ZNF658, RBM44, LCA5, HEPN1, OSR2, LAPTM4B, APOM, SH3YL1, F2RL2, NOSTRIN, PPIB, FCAR, TRIM40,
SPACA1, LHFPL6, SETD5, PRKAR1A, RIC3, OAZ1, OR1N2, PPM1L, NOMO1, ELOVL4, KHDC1L, KLHDC7A, ITGB7, TKTL1, ZNF319, MMAA, GABARAP, KATNAL1, APOLD1, LPAR3, RAB31, GSG1L2, CHST8, KRT36, ATIC,
TGDS, PHKB, LY75, IL1R1, PKNOX1, TTLL10, GHSR, CABLES2, CTSD, ATG16L1, SPIN4, C3orf36, WIPF1, CHRNA2, ABHD18, PUS7L, GPD1L, TRBV6-1, HOXC4, COA7, SLURP1, F11, PROZ, DGKE, RPS20,
SELENOT, STS, TCHHL1, CADM1, IL7R, RPL19, PPIL2, GOLT1B, MDH1B, EEF1AKMT3, SSRP1, SMIM31, DAGLA, PCDHB11, RPP25L, POM121, NLRP4, PPP1R13B, HMOX1, SDR39U1, TMEM33, TINF2, FSCN2, C3orf52, TGM3,
FGF16, PDK1, LAMTOR1, ARHGAP44, C19orf25, ZBTB25, SLC46A2, ARVCF, RSF1, ABHD14B, EFR3A, EPB41L4B, FAM171A1, PSG4, COQ7, MEIS1, SYN2, PCF11, PCCA, EMB, HCRTR1, HS3ST2, WDR41, NR0B1, MRPL3,
ABCA12, PLD1, CCDC86, TET3, PLAGL2, NOL3, PDLIM2, KMT5B, VMP1, CHSY3, CTNNB1, MRGPRX4, RAPSN, SLCO1A2, UBQLN1, ECM1, SAE1, PRSS16, FKBP15, REXO2, MTIF2, RAB4A, SMAD5, C2CD4A, LDB2,
DNM1L, LRRTM4, WDR33, GABPB1, WIPI2, MANEA, TBCK, CEP170, PLXNA4, PITRM1, EMC10, APEH, SNX4, ACSL1, RIC1, SLC5A6, TMF1, CA8, SLC1A1, CYTH2, HOXA4, BAP1, ARHGEF17, FTCD, UCHL1,
AKAP8, CLPX, TNFRSF10C, HAS1, ABR, ZNF384, CHKB, MRPS33, PPIL6, SYAP1, CDK2, CHRNA9, LDHA, NPTX2, BIRC2, PIP5KL1, TSTD3P, KCNA2, CCNJL, N4BP2L1, NME6, PTGS2, FNDC1, GARRE1, ACTMAP,
IARS2, SYNGR4, USP21, KMT2E, EMILIN2, SEPTIN6, ADAMTSL3, STEAP4, ZSCAN20, IL31RA, MEGF9, FEZF1, ERICH6, MRPL53, MCHR1, MAP1B, NLRC4, PER3, NBAS, CD47, RPL18, ZNF177, MAN2C1, NACC1, STX2,
TTLL3, SYNPO2L, DCAF11, IFT88, ATP6V0A1, SYNGAP1, CLPP, PCYT1A, MSI1, TAB1, ETV3, GPRC5B, PLAAT4, TESK1, CCDC3, PTPN11, PLD2, ARAP3, HS6ST2, PYCARD, KLK5, DNAJC19, NR2F1, GABRA4, ACP7,
CASP12, VWA5A, PASK, GALK1, C11orf65, ECPAS, ERICH1, TM7SF3, PPM1A, SMIM10L2A, MED8, SAXO4, POLD2, F2, LYNX1, PRKRA, LEKR1, AFG1L, SLC4A9, CEP85, KRT73, ST7, SEPTIN10, CDK19, DACH2,
ATP5F1E, GLS2, EML1, GMFB, ANKRD45, NIPAL1, IRF1, AKR1C4, FAM221A, LDLRAD1, HEATR6, PGBD5, SLC67A1-AS, CIB1, LILRA1, BGN, NFS1, TNFRSF10A, FDXR, ARRDC4, H2AJ, PLAAT5, GRIN2B, PABIR3, H1-6,
PRPF40A, ACTR2, DLEU7, XPNPEP1, GPR183, NUTM1, MGP, USP6NL, NAA35, ERCC2, C1orf116, OR2T11, TXNDC9, NTNG2, KRT26, AGMO, NEFL, GNG12, MICALL2, DQX1, DTHD1, MGAM2, TIGD2, PTPN12, OR2H1,
IGLV3-1, NXPH4, HCAR1, PLCL1, SMC4, KCNN1, SELENON, B3GNT2, FAM222B, DHRS1, NPS, SNAP91, NPPA, SLC38A11, NIP7, ATF1, ZNF77, CPB2, MIR1915HG, CDC25C, MRPL15, ARHGEF11, TTI1, SOX14, FANCL,
PCDH18, TMPRSS3, EXOG, LARP1, PCDHA5, RHPN1, DIP2A, LACTB, TPGS1, YDJC, CACNA2D2, NDUFA8, SLC25A36, SIK3, S100A6, PRKACB, ROBO3, FABP3, CXXC1, PRELID3B, ALDH18A1, HOXD8, GPR37, MPHOSPH10, NEK9,
CTSB, CHD9, UBB, MTHFD2, LTB4R2, ATP5MF, KLHL17, FBXL15, HYCC1, RERGL, HBG2, EPHB6, HOXB5, RAB3IL1, PHETA2, ZNF24, SLC51A, PHLPP1, ADAM2, PQBP1, GABRQ, SLC25A27, SF3A1, MTFP1, HS3ST5,
RNASET2, SPOP, S1PR5, OTX1, KIF26B, TIGD4, VPS13B, CDKN2AIP, POLR1A, C19orf38, TCEAL1, RPL36, FMO5, ZNF391, BICRA, CPLX2, LYSMD3, PHTF1, XKR4, BMP1, SEM1, SLC16A13, PCDH8, ABHD17B, RORC,
AHNAK2, CMC1, ATP6V1E2, BEX3, TMEM106C, PPP1R14B, XYLT1, GPALPP1, PDE3B, PRR36, CLXN, PPP4C, MRPL45, CFAP299, ADCYAP1R1, NEDD9, TMEM220, MTHFS, CACNB2, PIGL, PSCA, BCAP31, SLC35B1, HAUS3, TTC39B,
NDUFS3, RPS19BP1, SAMD13, NSMF, JUN, ANKRD9, RILPL1, RB1, IDH2, IRAK1BP1, PLAAT3, GABRA3, LHX1, MACROD1, CEP135, TBCE, PAPPA, IFT22, EIF2B1, MRPL36, PTPRZ1, PRPS2, TSPAN19, RANBP17, CBX7,
GIMD1, USP7, SYTL5, KDSR, HSDL1, TMED8, HIPK1, ANKRD55, AGPAT4, LSM14B, SHC1, IL27, TMA7, BROX, LCAT, XCL1, GPC3, PCNX2, PERCC1, THEM4, RASGRF2, HPCA, MAMDC2, S100B, SERF2,
SLC38A7, NFATC2IP, MKKS, NELFCD, SLC44A1, SLC22A9, DCAF1, TMEM174, PIP4K2C, APBA3, HEMK2, SRGAP1, FOXA3, CNOT12, NAA38, MTAP, SRP19, MYB, DPEP1, OR2D2, FCER1G, SPATA32, ZNF606, MPZL2, LRRC3B,
P2RY12, HNRNPA2B1, DNER, PDCD1LG2, LUZP1, AFF3, EPS15L1, HNRNPM, SLAMF9, TBC1D8, MILR1, FAAH2, TMEM105, HSPD1, ETV5, RPL36AL, CRYBG1, NCOA6, KDELR3, SPPL2B, SS18L1, HUNK, FAM229A, FAM124B, ITGA3,
CHCHD1, TADA2B, SYT5, ATP6AP1L, OLFM3, ELFN2, PNLDC1, KASH5, MLST8, CEP15, NDUFAF1, SUSD6, SLC9A7, HPCAL4, BOK, TRAJ49, SH2D4A, SLC44A3, PRSS21, CCDC68, GP5, TRBJ2-3, SMYD5, COL1A2, HOXB2,
ATG4C, CCDC190, CNEP1R1, MYEOV, TMEM135, DHRS2, ITM2A, FCRL3, NKAIN3, AQP7, MANBAL, DENND1B, BUB1B, CYB5R3, JADE2, FOXP1, TAF9, PSMC6, KLHL36, CRIPAK, CSMD1, ARL14EP, OR10H1, ZNF562, HJURP,
FCGR1BP, GSTP1, MKRN3, TRIM38, HMG20B, DUSP16, ZFP42, HSPA4L, PAX9, ITGA1, MRPL57, OR3A3, BTBD2, RHBDL1, LRFN2, HACD4, MCFD2, ELAC1, HSPB9, DNAH10, MTLN, CX3CL1, VARS2, MBOAT7, MYBPH,
TEX51, SAA1, ZNF627, MREG, DMC1, RPRD1B, KATNIP, SAMD5, EIF4H, ITIH1, CCDC69, ZNF891, PPOX, ATE1, SLC22A31, TNFAIP6, PPP3R1, ADAM17, SMIM32, SH3GL1, GJC1, ZNF69, TRIM65, RSU1, RPH3A,
LMO2, ATP6V0E1, CHMP4C, MAPKAPK2, C11orf98, BECN1, ALPK3, NOP58, OR7C2, PLA2G12B, HERPUD2, ST6GALNAC1, TMEM9B, ZBED2, HAMP, LST1, QPCTL, BLVRB, CHRNA7, APLF, MRPL20, SERPINB13, CERCAM, RUBCNL, R3HDML,
PPARD, WDR6, NCKAP5L, MYLK, IGFL2, SSC4D, FOXK1, ZMPSTE24, YME1L1, PCBP1, ELANE, SLC30A2, ANAPC15, CHN2, NOL7, GBF1, SEC11C, FAS, DUS1L, CXCR3, CORIN, NEK8, MDK, ZNF585B, POLR1G,
KPNA5, SCO1, CEP89, TNIP1, FHL2, CHTF8, SLC39A10, SYT8, NAP1L5, COQ8A, EXOSC2, TMX3, GHDC, A4GALT, ZSWIM1, ZDHHC8, COL27A1, ZNF513, MPND, PRPF3, AFTPH, TRAPPC5, ALKBH3, SEMA4G, ZNF480,
MYOT, WFIKKN1, TLR1, GLDN, ADAMTS14, SLC38A3, SMIM35, LMBR1L, LAS1L, CYB5R2, PRPH, TIPIN, TRIM26, ARRDC2, TMEM253, ECE1, MMP10, NOTO, PDCL3, MOSMO, MRPS7, WNT1, ADGRG7, HDAC8, SLC35E2B,
COL4A1, SLC45A4, PEDS1, STMN3, ASNSD1, RTP1, TRAV27, SFN, FARP2, HECW2, ITGB6, TRMO, RAD51, HID1, IDH3A, RAX, NCKAP5, NRG4, RAVER2, SPACDR, CEBPA, HMGCL, H6PD, PABPN1, TUBB4B,
UBIAD1, VPS8, MAPK6, NDUFC1, SZT2, UAP1, TET1, SEMA3A, GARIN4, CDH20, FN1, TRIB2, ADCK1, YWHAZ, FKBP8, CLPS, GRK2, FRG2C, RASA2, OSTM1, CLDN7, CCDC8, CX3CR1, TRMT9B, WNT16,
KANK2, LPCAT3, SSU72, PEAK1, FASTKD5, ARID5A, AICDA, SIRAL1, PLA2R1, SPRING, KAT2B, TP53BP2, USP43, DDC, AMPD1, AHNAK, MAP4K5, PITPNB, SLC36A4, TSSK4, EIF4A2, TINCR, UBE2O, POC1B-GALNT4, ADTRP,
CRTC1, MAOA, EFCAB11, EPHA4, PYCR2, USF3, CCHCR1, LAMC3, RAD51AP2, CARD14, ATP11C, NOMO3, INTS2, EIF1AY, COLGALT2, REEP2, CHST15, CHD5, NHSL3, AASDHPPT, HDGFL1, KRT6A, PCNX3, NEMP1, PRMT2,
RNF115, PNPLA3, RAN, PPHLN1, MTA2, C22orf23, PIERCE2, CCL28, SRSF10, OR5K2, CWF19L2, COLEC12, NSA2, WFDC12, DOK2, PSD3, RNF144B, ROCK2, SPEN, C2orf92, HEXIM1, CIPC, CCDC22, DSG3, CXXC5,
KIAA1586, TMUB1, ZNF443, SLC29A2, TMEM204, TTLL13, MYH9, SLC12A1, VAMP5, GTF3C2, PAX1, LANCL2, NAA25, EAPP, RAPGEFL1, ADSL, SPATA3, ZDHHC20, GIMAP8, GASK1B, PIKFYVE, KRT2, PCDHGA1, ANXA11, RC3H1,
PFKP, GPR83, CHRNB4, H3C15, PIGH, ECT2, NPHS1, NUGGC, SLC27A4, MCIDAS, MYO15B, SDCBP, COL6A5, EEF1E1-BLOC1S5, ITPKB, CALB1, KCNS3, PIH1D2, TLR3, WDR24, KRT74, AKAP10, GNB1, OR2B11, RLBP1,
MDFIC, IFT57, EPHB4, IL7, CMC4, VWA7, LRRC59, HIF3A, VPS52, APLP2, ARMC10, DCPH1, PPP1R15B, CNDP1, MLKL, TUSC1, NOD2, PYDC1, LMO3, PARP14, PHYH, PSMD13, LYG2, CXCL17, SLC48A1,
PTGS1, IGHV1-46, TIFA, SNX16, POP1, SLC17A7, DDO, CALR, ZBED10P, STAT1, EVA1B, CCSAP, GOLGA4, THOC2, ACTR5, KIF6, OR11A1, MCPH1, PTPRE, MTMR11, RPS27L, FHIP2B, MNS1, RNF215, CCDC171,
CCDC62, FAM50B, ZNG1E, UBAC1, NDUFAF5, ARSB, ATP10B, SIRPG, SNED1, DDX6, ARG1, SLC25A32, CEP43, CAMK2N1, CAMK2G, ANKRD30BL, TCF3, ADAMTS3, NKRF, GPAM, TMEM63B, LZTFL1, RAB37, GALR2, UGT2B28,
CAV2, ELP1, CCL3L1, CAPN2, CDK20, SEMA4C, UBE2W, MRPL28, IWS1, C1QL4, TRAV8-7, TTLL5, DCLRE1A, TRAPPC12, PRSS3, SERPINA4, FAM227B, CSNK2A1, TYR, GDA, CCDC71L, KCTD16, ST3GAL2, STK26, DLG3,
CORO1B, SCGB1C1, GIMAP4, ALG9, ANKRD34A, CNIH3, S1PR2, PRR23B, FZD10, TXNDC15, RAB3B, PGAP2, ADAMTS13, HADHA, B9D2, SPAG1, CMTM5, PLEKHG4, CROCC2, PTPDC1, CYP19A1, SNAPC5, GPR26, EPHA2, ZC3H14,
TMSB15A, TKFC, SCARB2, DARS1, SENP1, CPA5, PATJ, PUDP, CHP1, COL4A2, HSPA4, SHARPIN, SLC25A45, EAF2, TERB1, RFESD, BOD1L1, CRYGB, HYCC2, ZFHX3, VRK2, ELMOD1, MAP1S, DIO1, CDHR2,
PLXNA1, IGFBP3, ZNF146, SUV39H1, H1-0, MARCHF9, NKTR, MNMIP1, SLC4A5, SLC61A1, AOPEP, SCARA5, PPP3CB, FCGR3B, TMEFF2, NCOA2, MTSS2, TNFAIP3, CD163L1, RFTN2, AFAP1L2, TSLP, CAPSL, MTMR9, HMGXB4,
HIRIP3, CD4, UBC, IFT80, HOMER3, SCGB1A1, ORMDL2, OR2B2, RSBN1, TBC1D17, EID1, RIIAD1, IRGM, TIGD5, IL17RD, HDAC6, TMOD4, FIG4, ZNF724, ANTXR2, MTMR10, EFCAB12, FOLH1, METAP1, SLC1A4,
POLR2M, SYPL2, CAPZA1, ANO10, CAPN9, DLX3, TAS2R31, OR51D1, NDOR1, DUS4L, CDC73, OLFML3, YY1AP1, TBCCD1, TCF24, FOXO4, PLEKHF1, NCOA5, NAT16, NOTCH2, ZNF341, PPP1R2, FAM217A, RGS3, MYOC,
BTG4, C11orf16, WNT7B, CSGALNACT1, ATP5MC2, CT83, LPAR4, SLC6A9, NAGK, INHBE, FUOM, CLASP1, MIP, SCAPER, WDFY2, ATP6V1G2-DDX39B, STRN3, EGR3, UTP23, VSIG1, SHROOM4, THNSL1, KCNG1, ZNF275, CD320,
PRR19, STK4, MC5R, NDUFB1, TRDMT1, GGT6, LRRC53, USP5, ZNF549, KCTD6, FAM32A, FANCA, FAM234B, TUB, NR4A3, CENPL, ZNF841, NYNRIN, MZT1, DSC3, SOX11, KCNQ3, EID3, IGLV3-25, PSRC1,
ZNF329, CTIF, HNRNPF, PHIP, SPESP1, USP28, TNFSF15, SORBS1, WDR5B, SYTL1, GIPC1, CDC34, POLR1E, CALML3, LRRC69, ADAMTS5, RNF26, SMIM38, HSPB2, KIF1B, NDST4, AGAP2, CMTM2, MITF, GTF2H2C,
PGLYRP4, APOC1, CASKIN2, CBLN1, ZNF226, ZNF431, DIAPH2, CAAP1, HMBS, ZC2HC1C, HPF1, ACAD9, TRIM2, HAPSTR1, OTUD4, CPSF2, EGFL7, JAKMIP2, PRXL2C, CIC, CXCL5, ZBTB7C, BBS1, RNF151, KRTAP5-5,
DKC1, RPS27, ODF2L, CEP350, TFCP2, GPR84, ITM2B, KCTD17, DNAJA2, ZCCHC18, FOSB, SNRK, FIS1, DENND2A, CNIH1, REEP5, UBL3, PATL1, EPC2, MRPS21, RUNX1T1, ZBED8L, SCCPDH, THOC7, THYN1,
TMEM59L, MRPS15, SMIM10L1, TTK, TMEM65, SPEF2, PRM1, POLR3E, ZHX1, PSKH2, EFCAB14, SLC35B3, CCDC28B, GXYLT1, BRMS1L, RASSF4, TUBB2A, EPHA5, DDR1, SYPL1, MMP25, TIAL1, CFAP97D2, FAM228B, RPS21,
FAM89A, CFAP90, CSK, WBP2, GRIN2A, SEPTIN12, GPR75, FRA10AC1, CXCL8, NUP85, HLF, IFFO1, SUSD4, RAB13, AZU1, RNF123, TMEM86B, PRSS8, CLDN16, THBS3, AADACL4, SPIRE1, CRB1, IRS2, DCK,
CDPF1, TMEM53, GLIS2, SCO2, FAM186B, KIF17, NEURL2, RHCG, DNAJA3, NNT, WFDC2, LGALS3, RUMY1, RSPH3, METTL25B, NME9, CHCHD5, CYSLTR2, ZNF136, KRABD4, SLC9A8, CDC42BPB, NRSN1, SDCCAG8, COL26A1,
MRC1, ADD3, UNC13D, LCE1E, PARP4, PHF14, IFNAR2, KCTD7, MSLNL, PIAS2, ADCY10, LIPC, ZNF436, TSLIG3B, FLCN, C18orf32, MRPS18A, BCAP29, DNAAF3, GOLGA8A, USF2, GTPBP8, KRTAP10-4, ATAD3B, PFKFB4,
TRIM6, GSC, ADCY6, PAG1, SCAMP5, CEPT1, TBC1D22B, IFT70B, CACNA2D1, HARBI1, DNASE1L1, RBM15, NKAPL, ADCY3, PCNA, SHC2, WDR35, HIGD1B, ACTR1A, DCHS2, ZRSR2, LINC03043, FAT1, GRAMD2B, TRA2B,
CALHM4, PSMG2, MYL1, CAVIN1, RFPL3S, PRCC, CEBPE, STARD10, URAD, GP6, NCAPD2, KRT19, KLK3, EME1, TMPRSS9, MFSD6L, POFUT3, ANO5, UPRT, FKBP5, FAM174A, RPIA, ZMYM2, MCM5, TRIM25,
MEAF6, SFMBT1, PRRG4, C19orf81, LTAP1, ZNF415, ELP4, ANKRD53, MAPK9, FOXC1, MAP3K6, FAM3D, IFI27L2, LILRB1, BOD1, ROR1, LNP1, CACNA2D3, NTPCR, ARHGAP20, SLC25A13, ZNF92, FLVCR1, THUMPD1, SSR3,
CENPT, GLDC, ZNF266, PTPRU, COX11, SLC25A48, LBX1, PGM2L1, PCDH7, CLN5, SSTR4, ZNF71, ANK1, HFE, FGFR1, SI, REXO5, CCDC88A, PDCL2, RASGRP4, PNPLA2, CCDC172, ANKRD18A, GJB3, TBC1D23,
BATF3, RNF39, TRIL, ABL1, LY96, SLC4A4, ADAMTS9, SPP1, PRR5-ARHGAP8, CHST14, UPK1B, RNF150, REST, CDADC1, TFB1M, EPPK1, FNDC5, C4BPA, SPRY4, ZFPL1, DCAF12, STAG3, PICALM, STAT6, EVC2,
TRIM14, DLX6, GRM4, INO80B-WBP1, GRIK4, PARM1, SPSB4, TMEM121, PRPS1L1, LIPA, RIPK2, SLC25A40, POLA2, ATOSA, CHMP7, CADPS2, ZNRD2, NUDT4, SCGN, SELENOF, DPF3, SERINC2, TRAM1L1, MAP6, RPUSD2,
ART5, CCT4, TMEM40, OR10T2, RPL7, MRPL38, TPP1, CR1, ZIM2, RTN4RL1, HNMT, DYDC2, WDR38, TPPP2, ADCY2, UPP1, PI4KB, TARS3, CDK16, NFE2, FOXE1, ISYNA1, SGK3, PTEN, IMPA1,
MED10, BBS7, TAFA5, ABTB2, SYDE2, MAGED1, VWA3A, AP2S1, SLC17A6, OLFM1, RINT1, CHAC1, DIAPH3, LASP1NB, TTF1, RIOK3, TRAV8-4, MUC12, PBOV1, CCL25, MYOM2, IL11RA, ID3, TTI2, NDN
